microRNA set: 1700094D03Rik
Species: Mus musculus
Database: miEAA, miRTarBase mature

microRNAs (5):
- mmu-miR-717
- mmu-miR-1948-3p
- mmu-miR-126a-5p
- mmu-miR-3097-3p
- mmu-miR-709
